GO term: plasma membrane bounded cell projection assembly
Species: Gallus gallus
Database: Gene Ontology annotations
Description: Formation of a prolongation or process extending and that is bounded by plasma membrane, e.g. a cilium, lamellipodium, or axon.
Identifier: GO:0120031
Parent terms: is a cell projection assembly; is a plasma membrane bounded cell projection organization
Child terms with annotated genes: substrate-dependent cell migration, cell extension (2); lamellipodium assembly (18); microvillus assembly (3); microspike assembly (1); pseudopodium assembly (1); bleb assembly (5); filopodium assembly (12); cilium assembly (239); podosome assembly (4); ruffle assembly (6)
Aspect: biological process
Evidence codes: IEA electronic annotation

Genes annotated directly (1):
- RAB17 (RAB17, member RAS oncogene family): involved in, IEA

Further genes annotated to more specific terms (283):
A0A8V0YC42, A0A8V0YE07, A0A8V0ZFQ1, A0A8V1A166, A0A8V1ABB1, ABLIM1, ABLIM2, ABLIM3, ACTN2, ADAMTS20, ADAMTS9, AGRN, AHI1, AIF1L, ALPK1, ANO6, ARF6, ARHGEF6, ARHGEF7, ARHGEF7L, ARL13A, ARL13B, ARL2, ARMC2, ARMC9,
ASAP1, ATP6V1D, ATXN10, B9D1, BAG4, BAIAP2, BBIP1, BBS2, BBS4, BBS5, BBS7, BIN2, C1HXORF59, C2CD3, CARMIL1, CC2D2A, CCDC103, CCDC146, CCDC28B, CCDC39, CCDC40, CCDC57, CCDC63, CCDC65, CCDC66,
CCDC88A, CCDC96, CCNO, CDC14A, CDC14B, CDC42, CENPJ, CEP126, CEP131, CEP162, CEP164, CEP250, CEP290, CEP41, CEP70, CEP83, CEP89, CFAP161, CFAP20, CFAP206, CFAP221, CFAP263, CFAP43, CFAP44, CFAP54,
CFAP58, CFAP61, CFAP65, CFAP70, CFAP97D1, CIBAR1, CPLANE1, CSNK1D, CYFIP1, DAW1, DBNL, DCDC2, DCX, DISC1, DMTN, DNAAF1, DNAAF2, DNAAF5, DNAH1, DNAH12, DNAH17, DNAH3, DNAH5L, DNAH7, DNAH8,
DNAI1, DNAI2, DNAJB13, DNAL1, DNALI1, DNMBP, DRC1, DRC7, DUSP23, DYL1, DYL2, DYNC2LI1, DZIP1, DZIP1L, EHD3, EHD4, EMP1, EMP2, ENKD1, ESPN, EXOC4, EZR, FAM149B1, FAM161A, FARP2,
FBF1, FGD3, FGD4, FHDC1, FOPNL, FOXJ1, FUZ, GAS8, GORAB, GSN, HOATZ, HYDIN, ICK, IFT122, IFT140, IFT172, IFT20, IFT43, IFT46, IFT52, IFT57, IFT74, IFT81, IFT88, INPP5K,
INTU, IQCB1, IQCG, IQUB, JHY, KCNF1, KCNQ1, KCTD10, KIAA0753, KIF24, KIF27, KIF2A, KIF3B, KIF3C, KIT, LOC100858984, LOC100858995, LOC107049033, LOC107049991, LRGUK, LRRC23, LRRC45, LRRC46, LRRC6, LRRIQ1,
MAATS1, MAFIP, MCIDAS, MEIG1, MICALL1, MKKS, MKS1, MNS1, MYLK, NDUFAF2, NEK1, NME7, NPHP1, NPHP3, NTN1, NUDCD3, OCRL, OFD1, P2RX7, P2RY12, PARVA, PARVB, PCM1, PIBF1, PIERCE1,
PIH1D3, PIP5K1A, PLK4, POC1A, POC1B, PPP1R19B, PRICKLE1, PTPDC1, PTPN23, PTPRO, RAB23, RAB34, RAB8A, RAC1, RFX2, RILP, RILPL1, RILPL2, RPGR, RPGRIP1L, RSG1, RSPH1, RSPH9, S1PR1, S1PR2,
SCLT1, SEPTIN2, SEPTIN2L, SH3PXD2B, SLC9A3R1, SNAP29, SPACA9, SPAG16, SPAG17, SPATA13, SPATA6, SPEF2, SRGAP2, SSX2IP, STK36, TA3, TALPID3, TBC1D31, TBC1D32, TCP10, TCTEX1D2, TCTN1, TCTN2, TCTN3, TEKT1,
TEKT2, TEKT3, TEKT5, TMEM138, TMEM17, TMEM231, TMEM237, TMEM67, TMEM80, TPGS1, TRAF3IP1, TTBK2, TTC12, TTC39C, TTC8, TTLL1, TTLL5, TXNDC15, UBXN10, UNC119B, VCL, VSTM5, WDR11, WDR34, WDR35,
WDR44, WDR60, WDR63, WDR78, WDR90, WHAMM, ZMYND10, ZMYND12
